# TGF_beta_Receptor

Organism: Mus musculus
Source: NetPath, Enrichment Map gene sets
Note: members projected from human orthologs

Genes (144):
Akt1, Anapc1, Anapc10, Anapc2, Anapc4, Anapc5, Anapc7, Ap2b1, Ar, Arrb2, Atf2, Atf3, Bcar1, Brca1, Btrc, Cav1, Ccnb2, Ccnd1, Ccne1, Cd44, Cdc16, Cdc25a, Cdk4, Cdk6, Cdkn1a,
Cited1, Cops5, Crk, Ctcf, Ctnna1, Ctnna2, Cul1, Dab2, Daxx, Dcp1a, Dynlrb1, Dynlrb2, E2f4, Eid2, Eif3i, Eng, Esr1, Ets1, Ewsr1, Fkbp1a, Fnta, Fos, Fosb, Foxo1, Foxo3,
Foxo4, Fzr1, Gsk3b, Hdac1, Hnf4a, Hoxa9, Hspa8, Ing2, Irf2bp1, Jun, Junb, Jund, Kat2b, Kpnb1, Map2k3, Map2k6, Map4k1, Mapk1, Mapk3, Mef2a, Mef2c, Myc, Ncoa1, Nfya, Nfyb,
Nfyc, Nme1, Nup153, Nup214, Pard6a, Pdk1, Pdpk1, Pik3ca, Pik3r1, Pik3r2, Pja1, Pml, Ppm1a, Ppp1r15a, Ppp2r2a, Prkar1b, Prkar2a, Ptk2, Pxn, Rb1, Rbl2, Rbx1, Runx2, Runx3, Samd3,
Sdc2, Sik1, Ski, Skp1, Smad4, Smad6, Smurf1, Snip1, Snx1, Snx2, Snx4, Snx6, Sox9, Sp1, Sparc, Sptbn1, Stambpl1, Stk11, Stk11ip, Tab1, Tfdp1, Tfdp2, Tgfb1, Tgfb2, Tgfb3,
Tgfbr2, Tgfbr3, Trap1, Trim33, Trp53, Trp73, Ube2d1, Ube2d3, Ube2i, Vdr, Vps39, Wwtr1, Xpo1, Xpo4, Yap1, Zeb1, Zeb2, Zfyve16, Zfyve9
